# serotonin biosynthetic process

Organism: Danio rerio
Source: Gene Ontology annotations
Aspect: biological process
Evidence codes: IEA electronic annotation; IMP mutant phenotype

The chemical reactions and pathways resulting in the formation of serotonin (5-hydroxytryptamine), a monoamine neurotransmitter occurring in the peripheral and central nervous systems, also having hormonal properties.

Genes annotated directly (2):
- th2 (tyrosine hydroxylase 2): acts upstream of or within, IMP PMID:23754283
- tph2 (tryptophan hydroxylase 2 (tryptophan 5-monooxygenase)): involved in, IEA

Identifier: GO:0042427
Synonyms: serotonin anabolism; serotonin biosynthesis; serotonin formation; serotonin synthesis
Parent terms: is a serotonin metabolic process; is a indole-containing compound biosynthetic process; is a phenol-containing compound biosynthetic process; is a primary amino compound biosynthetic process
